GO term: regulation of lipid catabolic process
Species: Gallus gallus
Database: Gene Ontology annotations
Description: Any process that modulates the frequency, rate, or extent of the chemical reactions and pathways resulting in the breakdown of lipids.
Identifier: GO:0050994
Synonyms: regulation of lipid breakdown; regulation of lipid catabolism; regulation of lipid degradation
Parent terms: is a regulation of catabolic process; is a regulation of lipid metabolic process
Regulates: regulates lipid catabolic process
Child terms with annotated genes: regulation of triglyceride catabolic process (9); regulation of fatty acid beta-oxidation (9); negative regulation of lipid catabolic process (11); positive regulation of lipid catabolic process (14); regulation of phospholipid catabolic process (2)
Aspect: biological process
Evidence codes: IBA biological aspect of ancestor; IEA electronic annotation

Genes annotated directly (1):
- RARRES2 (retinoic acid receptor responder (tazarotene induced) 2): involved in, IEA; IBA

Further genes annotated to more specific terms (29):
- DAGLB (diacylglycerol lipase beta)
- TYSND1 (trypsin domain containing 1)
- ANGPTL3 (angiopoietin like 3)
- ENPP7 (ectonucleotide pyrophosphatase/phosphodiesterase 7)
- APOC3 (apolipoprotein C3)
- PAK4 (p21 (RAC1) activated kinase 4)
- TWIST1 (twist family bHLH transcription factor 1)
- PLIN1 (perilipin 1)
- APOA4 (apolipoprotein A4)
- PNPLA3 (patatin like phospholipase domain containing 3)
- APOA5 (apolipoprotein A5)
- SCARB1 (scavenger receptor class B member 1)
- SCT (secretin)
- ADIPOR1 (adiponectin receptor 1)
- SORL1 (sortilin related receptor 1)
- ABCD2 (ATP binding cassette subfamily D member 2)
- A0A8V0YJ50
- ABHD4 (abhydrolase domain containing 4)
- ENDOU (endonuclease, poly(U) specific)
- ABCB11 (ATP binding cassette subfamily B member 11)
- LONP2 (lon peptidase 2, peroxisomal)
- CIDEA (cell death-inducing DFFA-like effector a)
- ALK (ALK receptor tyrosine kinase)
- ADRA2A (adrenoceptor alpha 2A)
- ACACB (acetyl-CoA carboxylase beta)
- LOC101750560 (uncharacterized LOC101750560)
- CIDEC (cell death inducing DFFA like effector c)
- LOC107051846 (uncharacterized LOC107051846)
- PDE3B (phosphodiesterase 3B)
